# Gfi1 (growth factor independent 1 transcription repressor) (part 3 of 4)

Organism: Mus musculus
Source: TFLink, small- and large-scale evidence

Targets, continued:
Mettl9, Mex3a, Mex3b, Mex3c, Mex3d, Mfap1a, Mfap1b, Mfap3, Mfap3l, Mff, Mfge8, Mfhas1, Mfn1, Mfn2, Mfng, Mfsd1, Mfsd11, Mfsd12, Mfsd2a, Mfsd2b, Mfsd6, Mfsd6l, Mfsd8, Mga, Mgarp,
Mgat1, Mgat2, Mgat3, Mgat4a, Mgat4b, Mgat4d, Mgat5, Mgat5b, Mgl2, Mgll, Mgme1, Mgmt, Mgp, Mgrn1, Mgst1, Mgst2, Mgst3, Mia2, Mia3, Mib1, Mib2, Mical1, Mical2, Micall1, Micall2,
Micos10, Micos13, Micu1, Micu2, Mid1, Mid1ip1, Mideas, Midn, Mief1, Mief2, Mien1, Mier1, Mier2, Mier3, Mif, Mif4gd, Miga1, Miga2, Miip, Milr1, Mims1, Mims2, Mindy1, Mindy2, Mindy3,
Mindy4, Mink1, Minpp1, Mios, Miox, Mipep, Mipol1, Mis12, Mis18a, Mis18bp1, Misfa, Misp, Misp3, Mitd1, Mitf, Mix23, Mixl1, Mki67, Mkks, Mkln1, Mknk1, Mknk2, Mkrn1, Mkrn2, Mks1,
Mkx, Mlec, Mlf1, Mlf2, Mlh1, Mlh3, Mlkl, Mllt1, Mllt10, Mllt11, Mllt3, Mllt6, Mlph, Mlst8, Mlx, Mlxip, Mlxipl, Mlycd, Mmaa, Mmab, Mmachc, Mmadhc, Mmd, Mme, Mmel1,
Mmgt1, Mmgt2, Mmp10, Mmp11, Mmp16, Mmp17, Mmp23, Mmp25, Mmp27, Mmp28, Mmp8, Mmp9, Mms19, Mms22l, Mmut, Mn1, Mnat1, Mnd1, Mnmip1, Mns1, Mnt, Moap1, Mob1a, Mob1b, Mob2,
Mob3a, Mob3b, Mob3c, Mob4, Mocos, Mocs1, Mocs2, Mocs3, Mogat2, Mogs, Mok, Mon1a, Mon1b, Mon2, Morc1, Morc2a, Morc2b, Morc3, Morc4, Morf4l1, Morf4l2, Morn1, Morn2, Morn3, Morn4,
Morn5, Mosmo, Mospd1, Mospd2, Mospd3, Mov10, Mov10l1, Moxd1, Mpc1, Mpc2, Mpdu1, Mpg, Mphosph10, Mphosph6, Mphosph8, Mphosph9, Mpi, Mpl, Mplkip, Mpnd, Mpo, Mpp1, Mpp2, Mpp3, Mpp4,
Mpp7, Mpped1, Mpped2, Mprip, Mpst, Mpv17, Mpv17l, Mpv17l2, Mpz, Mpzl1, Mpzl2, Mpzl3, Mr1, Mrap2, Mras, Mrc1, Mrc2, Mre11a, Mreg, Mrfap1, Mrgbp, Mrgpra6, Mrgpra9, Mrgpre, Mri1,
Mrm1, Mrm2, Mrm3, Mrnip, Mro, Mroh1, Mroh2a, Mroh3, Mroh5, Mroh7, Mroh8, Mrpl1, Mrpl10, Mrpl11, Mrpl12, Mrpl13, Mrpl14, Mrpl15, Mrpl16, Mrpl17, Mrpl18, Mrpl19, Mrpl2, Mrpl20, Mrpl21,
Mrpl22, Mrpl24, Mrpl27, Mrpl28, Mrpl3, Mrpl30, Mrpl32, Mrpl33, Mrpl34, Mrpl35, Mrpl36, Mrpl37, Mrpl38, Mrpl39, Mrpl40, Mrpl41, Mrpl42, Mrpl43, Mrpl44, Mrpl45, Mrpl46, Mrpl47, Mrpl48, Mrpl49, Mrpl50,
Mrpl51, Mrpl52, Mrpl53, Mrpl54, Mrpl55, Mrpl57, Mrpl58, Mrpl9, Mrps10, Mrps11, Mrps12, Mrps14, Mrps15, Mrps16, Mrps17, Mrps18a, Mrps18b, Mrps18c, Mrps2, Mrps21, Mrps22, Mrps23, Mrps24, Mrps25, Mrps26,
Mrps27, Mrps28, Mrps30, Mrps31, Mrps33, Mrps34, Mrps35, Mrps5, Mrps6, Mrps7, Mrps9, Mrrf, Mrs2, Mrtfa, Mrtfb, Mrto4, Ms4a15, Ms4a19, Ms4a20, Ms4a3, Ms4a4a, Ms4a4b, Ms4a4c, Ms4a6b, Ms4a7,
Msantd1, Msantd2, Msantd3, Msc, Msgn1, Msh2, Msh3, Msh4, Msh5, Msh6, Msi1, Msi2, Msl1, Msl2, Msl3, Msl3l2, Msln, Mslnl, Msmo1, Msmp, Msn, Msra, Msrb1, Msrb2, Msrb3,
Mst1, Mst1r, Msto1, Msx3, Mt-Cyb, Mt1, Mt2, Mt3, Mt4, Mta1, Mta2, Mta3, Mtap, Mtarc1, Mtarc2, Mtbp, Mtch1, Mtch2, Mtcl1, Mtcl2, Mtco1, Mtcp1, Mtdh, Mterf1a, Mterf1b,
Mterf2, Mterf3, Mterf4, Mtf1, Mtf2, Mtfmt, Mtfp1, Mtfr1, Mtfr1l, Mtfr2, Mtg1, Mtg2, Mthfd1, Mthfd1l, Mthfd2, Mthfd2l, Mthfr, Mthfsd, Mtif2, Mtif3, Mtm1, Mtmr1, Mtmr10, Mtmr11, Mtmr12,
Mtmr14, Mtmr2, Mtmr3, Mtmr4, Mtmr6, Mtmr7, Mtmr9, Mtnap1, Mtnd1, Mtnd2, Mtnd3, Mtnd4, Mtnd4l, Mtnd5, Mtnd6, Mtnr1a, Mtnr1b, Mto1, Mtor, Mtpap, Mtpn, Mtr, Mtres1, Mtrex, Mtrf1,
Mtrf1l, Mtrr, Mtss1, Mtss2, Mttp, Mturn, Mtus1, Mtus2, Mtx1, Mtx2, Mtx3, Muc1, Muc19, Muc2, Muc20, Muc4, Muc6, Mul1, Mus81, Mutyh, Mvb12a, Mvb12b, Mvd, Mvk, Mvp,
Mx1, Mx2, Mxd1, Mxd3, Mxd4, Mxi1, Mxra7, Mxra8, Myadml2, Myb, Mybbp1a, Mybl2, Mybpc1, Mybpc3, Myc, Mycbp, Mycbp2, Mycbpap, Mycl, Mycn, Myd88, Mydgf, Myef2, Myg1, Myh1,
Myh10, Myh11, Myh13, Myh14, Myh7b, Myh9, Myl10, Myl12a, Myl12b, Myl2, Myl3, Myl4, Myl6, Myl6b, Mylip, Mylk, Mylk2, Mylk3, Mynn, Myo10, Myo15a, Myo15b, Myo16, Myo18a, Myo18b,
Myo19, Myo1b, Myo1c, Myo1d, Myo1e, Myo1f, Myo1g, Myo1h, Myo3a, Myo5a, Myo6, Myo7a, Myo7b, Myo9a, Myo9b, Myod1, Myom2, Myom3, Myorg, Mypop, Myrf, Myrip, Mysm1, Myt1, Myt1l,
Myzap, Mzf1, Mzt1, Mzt2, N4bp1, N4bp2, N4bp2l1, N4bp2l2, N4bp3, Naa10, Naa12, Naa15, Naa16, Naa20, Naa25, Naa30, Naa35, Naa38, Naa40, Naa50, Naa60, Naaa, Naalad2, Nab1, Nab2,
Nabp1, Nabp2, Nacad, Nacc1, Nacc2, Nadk, Nadk2, Nadsyn1, Nae1, Naf1, Naga, Nagk, Naglu, Nagpa, Nags, Naif1, Nalf1, Nalf2, Nampt, Nanos1, Nanp, Nans, Nap1l1, Nap1l2, Nap1l3,
Nap1l4, Nap1l5, Napa, Napb, Napepld, Napg, Naprt, Napsa, Narf, Nars1, Nars2, Nasp, Nat10, Nat14, Nat8f1, Nat8f3, Nat8f4, Nat8f5, Nat8l, Nat9, Natd1, Nav1, Nav2, Nav3, Naxd,
Naxe, Nbas, Nbdy, Nbea, Nbeal1, Nbeal2, Nbl1, Nbn, Nbr1, Ncald, Ncam1, Ncam2, Ncan, Ncapd2, Ncapg, Ncapg2, Ncaph, Ncaph2, Ncbp1, Ncbp2, Ncbp2as2, Ncdn, Nceh1, Ncf1, Ncf2,
Ncf4, Nck1, Nck2, Nckap1, Nckap1l, Nckap5, Nckap5l, Nckipsd, Ncln, Ncmap, Ncoa1, Ncoa2, Ncoa4, Ncoa5, Ncoa6, Ncoa7, Ncor2, Ncr1, Ncs1, Ncstn, Ndc1, Ndc80, Nde1, Ndel1, Ndfip1,
Ndfip2, Ndnf, Ndor1, Ndrg1, Ndrg2, Ndrg3, Ndrg4, Ndst1, Ndst3, Ndufa1, Ndufa10, Ndufa11, Ndufa12, Ndufa13, Ndufa2, Ndufa3, Ndufa5, Ndufa6, Ndufa7, Ndufa8, Ndufa9, Ndufab1, Ndufaf1, Ndufaf2, Ndufaf3,
Ndufaf4, Ndufaf5, Ndufaf6, Ndufaf7, Ndufaf8, Ndufb10, Ndufb11, Ndufb11b, Ndufb2, Ndufb3, Ndufb4, Ndufb5, Ndufb6, Ndufb7, Ndufb8, Ndufb9, Ndufc1, Ndufc2, Ndufs1, Ndufs2, Ndufs3, Ndufs4, Ndufs5, Ndufs6, Ndufs7,
Ndufs8, Ndufv1, Ndufv2, Ndufv3, Neb, Nebl, Necab1, Necab2, Necab3, Necap1, Necap2, Nectin1, Nectin2, Nectin3, Nedd1, Nedd4, Nedd4l, Nedd8, Nedd9, Nefm, Negr1, Neil1, Neil2, Neil3, Nek1,
Nek10, Nek11, Nek2, Nek3, Nek4, Nek5, Nek6, Nek7, Nek8, Nek9, Nelfa, Nelfb, Nelfcd, Nelfe, Nell1, Nell2, Nemf, Nemp1, Nemp2, Nenf, Net1, Neto1, Neu1, Neu3, Neurl1a,
Neurl1b, Neurl2, Neurl3, Neurl4, Neurod1, Neurod2, Neurod4, Neurog1, Neurog3, Nexn, Nf1, Nf2, Nfam1, Nfasc, Nfat5, Nfatc2, Nfatc2ip, Nfatc3, Nfe2l1, Nfe2l2, Nfe2l3, Nfia, Nfib, Nfic, Nfil3,
Nfix, Nfkb1, Nfkb2, Nfkbia, Nfkbib, Nfkbid, Nfkbie, Nfkbil1, Nfkbiz, Nfrkb, Nfs1, Nfu1, Nfx1, Nfxl1, Nfya, Nfyb, Nfyc, Ngb, Ngdn, Ngef, Ngly1, Ngp, Ngrn, Nhej1, Nherf1,
Nherf2, Nhlh1, Nhlrc1, Nhlrc2, Nhlrc3, Nhp2, Nhsl1, Niban1, Niban2, Niban3, Nicol1, Nid2, Nif3l1, Nifk, Nim1k, Nin, Ninj1, Ninj2, Ninl, Nip7, Nipa1, Nipa2, Nipal1, Nipal2, Nipal3,
Nipal4, Nipbl, Nipsnap1, Nipsnap2, Nipsnap3a, Nipsnap3b, Nisch, Nit1, Nit2, Nkain1, Nkain2, Nkain4, Nkap, Nkapd1, Nkapl, Nkd1, Nkd2, Nkiras1, Nkiras2, Nkpd1, Nkrf, Nktr, Nkx1-1, Nkx1-2, Nkx2-1,
Nkx2-2, Nkx2-6, Nkx3-1, Nkx3-2, Nkx6-2, Nle1, Nlgn1, Nlgn2, Nlgn3, Nlk, Nln, Nlrc3, Nlrc4, Nlrp12, Nlrp1a, Nlrp1b, Nlrp3, Nlrp6, Nlrx1, Nmb, Nmbr, Nmd3, Nme1, Nme2, Nme3,
Nme4, Nme5, Nme6, Nme7, Nme9, Nmi, Nmnat1, Nmnat2, Nmnat3, Nmral1, Nmrk1, Nmt1, Nmt2, Nmu, Nmur2, Nnat, Nnmt, Nnt, Noa1, Noazfp, Nob1, Nobox, Noc2l, Noc3l, Noc4l,
Noct, Nod1, Nod2, Nol10, Nol11, Nol12, Nol3, Nol4, Nol4l, Nol6, Nol7, Nol8, Nol9, Nolc1, Nomo1, Nono, Nop10, Nop14, Nop16, Nop2, Nop53, Nop56, Nop58, Nop9, Nopchap1,
Nos1, Nos1ap, Nos2, Nosip, Nostrin, Notch1, Notch3, Noto, Notum, Nova1, Nova2, Nox4, Noxo1, Noxred1, Npas1, Npas2, Npat, Npb, Npc1, Npc2, Npcd, Npdc1, Npepl1, Npepps, Npffr1,
Npffr2, Nphp1, Nphp3, Nphp4, Nphs1, Nphs2, Npl, Nploc4, Npm1, Npm3, Npnt, Nppb, Nppc, Npr1, Npr2, Npr3, Nprl2, Nprl3, Nps, Npsr1, Nptn, Nptxr, Npy2r, Npy4r, Nqo1,
Nqo2, Nr0b2, Nr1d1, Nr1d2, Nr1h2, Nr1h3, Nr2c1, Nr2c2, Nr2c2ap, Nr2e1, Nr2e3, Nr2f1, Nr2f6, Nr3c2, Nr4a1, Nr4a2, Nr4a3, Nr5a1, Nr6a1, Nradd, Nrap, Nrarp, Nras, Nrbf2, Nrbp1,
Nrbp2, Nrdc, Nrde2, Nrep, Nrf1, Nrg1, Nrg2, Nrg3, Nrg4, Nrgn, Nrip1, Nrip3, Nrm, Nrn1l, Nrp1, Nrp2, Nrros, Nrtn, Nrxn1, Nrxn2, Nrxn3, Nsa2, Nsd2, Nsd3, Nsdhl,
Nsf, Nsfl1c, Nsg1, Nsg2, Nsl1, Nsmaf, Nsmce1, Nsmce2, Nsmce3, Nsmce4a, Nsmf, Nsrp1, Nsun2, Nsun3, Nsun4, Nsun5, Nsun6, Nsun7, Nt5c, Nt5c1a, Nt5c2, Nt5c3, Nt5c3b, Nt5dc1, Nt5dc3,
Nt5e, Nt5el, Nt5m, Ntan1, Ntaq1, Ntf5, Nthl1, Ntm, Ntmt1, Ntn1, Ntn3, Ntn4, Ntng1, Ntng2, Ntpcr, Ntrk2, Ntrk3, Nuak1, Nuak2, Nub1, Nubp1, Nubp2, Nubpl, Nucb1, Nucb2,
Nucks1, Nucleolin, Nudc, Nudcd1, Nudcd2, Nudcd3, Nudt1, Nudt12, Nudt13, Nudt14, Nudt16, Nudt16l1, Nudt17, Nudt18, Nudt19, Nudt2, Nudt21, Nudt22, Nudt3, Nudt4, Nudt5, Nudt6, Nudt7, Nudt8, Nudt9,
Nuf2, Nufip1, Nufip2, Nuggc, Numa1, Numb, Numbl, Nup107, Nup133, Nup153, Nup155, Nup160, Nup188, Nup205, Nup210, Nup214, Nup35, Nup37, Nup42, Nup43, Nup50, Nup54, Nup58, Nup62cl, Nup85,
Nup88, Nup93, Nupr1, Nupr2, Nus1, Nusap1, Nutf2, Nvl, Nwd1, Nwd2, Nxf1, Nxf2, Nxn, Nxnl2, Nxpe2, Nxpe3, Nxph1, Nxph3, Nxph4, Nxt1, Nxt2, Nyap1, Nyap2, Nynrin, Oacyl,
Oaf, Oard1, Oas1b, Oas1c, Oas1g, Oas2, Oas3, Oasl1, Oasl2, Oat, Oaz1, Oaz2, Obi1, Obscn, Obsl1, Oc90, Ocel1, Ociad1, Ocln, Ocm, Ocrl, Ocstamp, Odad1, Odad2, Odad3,
Odad4, Odam, Odc1, Odf2, Odf2l, Odr4, Ofd1, Oga, Ogdh, Ogdhl, Ogfod1, Ogfod2, Ogfod3, Ogfr, Ogfrl1, Ogg1, Ogt, Oip5, Oit3, Ola1, Olfm1, Olfm3, Olfm4, Olfm5, Olfml2a,
Olfml2b, Olfml3, Olig1, Olig2, Oma1, Onecut1, Onecut2, Onecut3, Opa1, Opa3, Opcml, Ophn1, Oplah, Opn3, Oprl1, Oprm1, Optn, Or10aa1, Or10ac1, Or10ak11, Or10ak16, Or10ak9, Or10g9, Or10p21, Or11m3,
Or12k5, Or1e17, Or1o3, Or2t43, Or2z2, Or4a70, Or4b1, Or4c12, Or4d1, Or51ah3, Or51b4, Or52b2, Or52h1, Or52h2, Or52m1, Or52m2, Or52n4, Or55b4, Or5k16, Or5m13b, Or6b3, Or6c2, Or6c214, Or6c219, Or6c35,
Or6d12, Or7g28, Or7g34, Or8k3b, Or9a2, Or9g4, Or9s13, Or9s27, Orai1, Orai2, Orai3, Orc1, Orc2, Orc3, Orc4, Orc5, Orc6, Orm1, Orm2, Ormdl1, Ormdl2, Ormdl3, Os9, Osbp, Osbp2,
Osbpl10, Osbpl11, Osbpl1a, Osbpl2, Osbpl3, Osbpl5, Osbpl6, Osbpl7, Osbpl8, Osbpl9, Oscp1, Oser1, Osgep, Osgepl1, Osgin1, Osgin2, Osm, Osmr, Osr2, Ost4, Ostc, Ostf1, Ostm1, Otoa, Otof,
Otol1, Otop1, Otop2, Otop3, Otos, Otp, Otub1, Otub2, Otud1, Otud3, Otud4, Otud5, Otud6b, Otud7a, Otud7b, Otulin, Otulinl, Otx1, Ovca2, Ovol1, Ovol2, Oxa1l, Oxct1, Oxct2a, Oxld1,
Oxnad1, Oxr1, Oxsm, Oxsr1, Oxt, P2rx1, P2rx2, P2rx3, P2rx4, P2rx5, P2rx6, P2rx7, P2ry1, P2ry13, P2ry14, P2ry2, P2ry6, P3h1, P3h2, P3h3, P3h4, P3r3urf, P4ha1, P4ha2, P4ha3,
P4hb, P4htm, Pa2g4, Pabir1, Pabir2, Pabpc1, Pabpc1l, Pabpc2, Pabpc4, Pabpc5, Pabpn1, Pacc1, Pacrg, Pacrgl, Pacs1, Pacs2, Pacsin1, Pacsin2, Pacsin3, Padi2, Padi4, Paf1, Pafah1b1, Pafah1b2, Pafah1b3,
Pafah2, Pag1, Pagr1a, Pagr1b, Paics, Paip1, Paip2, Paip2b, Pak1, Pak1ip1, Pak2, Pak3, Pak4, Pak6, Pakap, Palb2, Pald1, Palld, Palm, Palm3, Palmd, Pals1, Pals2, Pam, Pam16,
Pamr1, Pan2, Pan3, Pank1, Pank2, Pank3, Pank4, Panx1, Panx2, Paox, Papln, Papola, Papolb, Papolg, Papss1, Paqr3, Paqr4, Paqr5, Paqr6, Paqr7, Paqr8, Paqr9, Pard3, Pard3b, Pard6a,
Pard6b, Pard6g, Parg, Park7, Parl, Parn, Parp10, Parp11, Parp12, Parp16, Parp2, Parp3, Parp4, Parp6, Parp8, Parp9, Parpbp, Pars2, Parvb, Parvg, Pask, Pate1, Pate2, Patj, Patl1,
Patl2, Patz1, Pawr, Pax2, Pax5, Pax6, Pax8, Pax9, Paxbp1, Paxip1, Paxx, Pbdc1, Pbk, Pbld1, Pbld2, Pbp2, Pbrm1, Pbx1, Pbx2, Pbx3, Pbx4, Pcbd1, Pcbd2, Pcbp1, Pcbp2,
Pcbp3, Pcbp4, Pcca, Pccb, Pcdh1, Pcdh10, Pcdh11x, Pcdh15, Pcdh17, Pcdh19, Pcdh7, Pcdh8, Pcdh9, Pcdhac1, Pcdhac2, Pcdhb13, Pcdhb14, Pcdhb2, Pcdhga7, Pcdhgc3, Pced1a, Pced1b, Pcf11, Pcgf1, Pcgf2,
Pcgf3, Pcgf5, Pcgf6, Pcid2, Pcif1, Pclaf, Pcm1, Pcmt1, Pcmtd1, Pcmtd2, Pcna, Pcnp, Pcnt, Pcnx1, Pcnx2, Pcnx3, Pcnx4, Pcolce, Pcolce2, Pcp4, Pcp4l1, Pcsk2, Pcsk4, Pcsk6, Pcsk7,
Pcsk9, Pctp, Pcx, Pcyox1, Pcyox1l, Pcyt1a, Pcyt1b, Pcyt2, Pdap1, Pdcd1, Pdcd10, Pdcd11, Pdcd2, Pdcd2l, Pdcd4, Pdcd5, Pdcd6, Pdcd6ip, Pdcd7, Pdcl, Pdcl3, Pde10a, Pde11a, Pde12, Pde1b,
Pde3b, Pde4a, Pde4b, Pde4c, Pde4d, Pde4dip, Pde5a, Pde6d, Pde7a, Pde7b, Pde8a, Pde8b, Pde9a, Pdf, Pdgfa, Pdgfb, Pdgfc, Pdgfd, Pdgfra, Pdgfrb, Pdgfrl, Pdha1, Pdhb, Pdhx, Pdia3,
Pdia4, Pdia5, Pdia6, Pdik1l, Pdk1, Pdk2, Pdk3, Pdlim1, Pdlim2, Pdlim3, Pdlim4, Pdlim5, Pdlim7, Pdp1, Pdp2, Pdpk1, Pdpr, Pdrg1, Pds5a, Pds5b, Pdss1, Pdss2, Pdxdc1, Pdxk, Pdxp,
Pdzd11, Pdzd2, Pdzd4, Pdzd7, Pdzd8, Pdzd9, Pdzk1ip1, Pdzrn3, Pdzrn4, Pea15a, Peak1, Pear1, Pebp1, Pecam1, Pecr, Peds1, Peg10, Peg12, Peli1, Peli2, Peli3, Pelo, Pelp1, Pemt, Penk,
Pepd, Per1, Per2, Per3, Perp, Pes1, Pet100, Pet117, Pex1, Pex10, Pex11a, Pex11b, Pex11g, Pex12, Pex13, Pex14, Pex16, Pex19, Pex26, Pex3, Pex5, Pex5l, Pex6, Pex7, Pf4,
Pfas, Pfdn1, Pfdn2, Pfdn4, Pfdn5, Pfdn6, Pfkfb1, Pfkfb2, Pfkfb3, Pfkfb4, Pfkl, Pfkm, Pfkp, Pfn1, Pfn2, Pfn3, Pfn4, Pgam1, Pgam5, Pgap1, Pgap2, Pgap3, Pgap4, Pgap6, Pgbd1,
Pgbd5, Pgc, Pgd, Pgf, Pgghg, Pggt1b, Pgk1, Pgls, Pglyrp1, Pglyrp2, Pgm1, Pgm2, Pgm2l1, Pgm3, Pgm5, Pgp, Pgpep1, Pgpep1l, Pgr15l, Pgrmc1, Pgrmc2, Pgs1, Phactr1, Phactr2, Phactr3,
Phactr4, Phax, Phb1, Phb2, Phc2, Phc3, Pheta1, Pheta2, Phf1, Phf10, Phf12, Phf13, Phf14, Phf19, Phf2, Phf20, Phf20l1, Phf21a, Phf21b, Phf23, Phf24, Phf3, Phf5a, Phf6, Phf7,
Phf8, Phgdh, Phip, Phka1, Phka2, Phkb, Phkg1, Phkg2, Phlda1, Phlda3, Phldb1, Phldb2, Phldb3, Phlpp1, Phlpp2, Phospho1, Phospho2, Phpt1, Phrf1, Phtf1, Phtf2, Phxr2, Phyh, Phyhd1, Phyhip,
Phyhipl, Phykpl, Pi16, Pi4k2a, Pi4k2b, Pi4ka, Pi4kb, Pianp, Pias1, Pias2, Pias3, Pias4, Pibf1, Picalm, Pick1, Pid1, Pidd1, Pierce2, Piezo1, Piezo2, Pif1, Piga, Pigb, Pigc, Pigf,
Pigg, Pigh, Pigk, Pigl, Pigm, Pign, Pigo, Pigp, Pigq, Pigs, Pigt, Pigu, Pigv, Pigw, Pigx, Pigyl, Pigz, Pih1d1, Pih1d2, Pik3ap1, Pik3c2a, Pik3c2b, Pik3c2g, Pik3c3, Pik3ca,
Pik3cb, Pik3cd, Pik3cg, Pik3ip1, Pik3r1, Pik3r2, Pik3r3, Pik3r4, Pik3r5, Pik3r6, Pikfyve, Pilrb1, Pilrb2, Pim2, Pim3, Pimreg, Pin1, Pin4, Pink1, Pinlyp, Pinx1, Pip4k2a, Pip4k2b, Pip4k2c, Pip4p1,
Pip4p2, Pip5k1a, Pip5k1b, Pip5k1c, Pip5kl1, Pipox, Pir, Pirb, Pirt, Pisd, Pithd1, Pitpna, Pitpnb, Pitpnc1, Pitpnm1, Pitpnm2, Pitpnm3, Pitrm1, Pitx1, Pitx2, Pitx3, Piwil1, Piwil4, Pja1, Pja2,
Pjvk, Pkd1, Pkd1l2, Pkd1l3, Pkd2, Pkd2l2, Pkdcc, Pkdrej, Pkhd1l1, Pkia, Pkib, Pkig, Pkm, Pkmyt1, Pkn1, Pkn2, Pkn3, Pknox1, Pknox2, Pkp1, Pkp2, Pkp3, Pkp4, Pla2g12a, Pla2g15,
Pla2g2a, Pla2g2c, Pla2g2e, Pla2g3, Pla2g4a, Pla2g4b, Pla2g4e, Pla2g4f, Pla2g5, Pla2g6, Pla2g7, Plaa, Plaat1, Plaat3, Plaat5, Plag1, Plagl1, Plagl2, Plau, Plaur, Plb1, Plbd2, Plcb1, Plcb2, Plcb3,
Plcb4, Plcd1, Plcd3, Plcd4, Plce1, Plcg1, Plcg2, Plch1, Plch2, Plcl1, Plcl2, Plcxd1, Plcxd2, Pld1, Pld2, Pld3, Pld4, Pld6, Plec, Plek, Plek2, Plekha1, Plekha2, Plekha3, Plekha4,
Plekha5, Plekha6, Plekha7, Plekha8, Plekhb1, Plekhb2, Plekhd1, Plekhf1, Plekhf2, Plekhg1, Plekhg2, Plekhg3, Plekhg4, Plekhg5, Plekhg6, Plekhh1, Plekhh3, Plekhj1, Plekhm1, Plekhm2, Plekhm3, Plekho1, Plekho2, Plekhs1, Plet1,
Plgrkt, Plin1, Plin2, Plin3, Plin5, Plk1, Plk2, Plk3, Plk5, Pllp, Plod1, Plod2, Plod3, Plp2, Plpbp, Plpp1, Plpp2, Plpp5, Plpp6, Plpp7, Plppr1, Plppr2, Plppr3, Plppr5, Plrg1,
Pls1, Pls3, Plscr1, Plscr2, Plscr3, Pltp, Plvap, Plxdc1, Plxdc2, Plxna1, Plxna2, Plxna3, Plxna4, Plxnb1, Plxnb2, Plxnb3, Plxnc1, Plxnd1, Pm20d1, Pm20d2, Pmaip1, Pmepa1, Pmf1, Pml, Pmm1,
Pmm2, Pmp22, Pmpca, Pmpcb, Pms1, Pms2, Pmvk, Pnck, Pnisr, Pnkd, Pnkp, Pnldc1, Pnliprp2, Pnma1, Pnma2, Pnma5, Pnma8a, Pnma8b, Pnmt, Pnn, Pno1, Pnoc, Pnp, Pnpla1, Pnpla2,
Pnpla3, Pnpla6, Pnpla7, Pnpla8, Pnpo, Pnpt1, Pnrc1, Pnrc2, Poc1a, Poc1b, Poc5, Podn, Podnl1, Podxl, Podxl2, Pofut1, Pofut2, Pofut4, Pogk, Poglut1, Poglut2, Poglut3, Pogz, Pola1, Pola2,
Polb, Pold1, Pold2, Pold3, Poldip2, Poldip3, Pole, Pole2, Pole3, Pole4, Polg, Polg2, Polh, Poli, Polk, Poll, Polm, Poln, Polq, Polr1a, Polr1b, Polr1c, Polr1d, Polr1e, Polr1f,
Polr1g, Polr1h, Polr1has, Polr2a, Polr2b, Polr2c, Polr2d, Polr2e, Polr2f, Polr2g, Polr2h, Polr2i, Polr2j, Polr2k, Polr2l, Polr2m, Polr3a, Polr3b, Polr3c, Polr3d, Polr3e, Polr3f, Polr3g, Polr3gl, Polr3h,
Polr3k, Polrmt, Pom121, Pom121l2, Pomc, Pomgnt1, Pomgnt2, Pomk, Pomp, Pomt1, Pomt2, Pon1, Pon2, Pon3, Pop1, Pop4, Pop5, Pop7, Popdc2, Popdc3, Por, Porcn, Pot1a, Pot1b, Pou2af3,
Pou2f1, Pou2f2, Pou3f2, Pou4f1, Pou4f3, Pou5f2, Pou6f1, Ppa1, Ppa2, Ppan, Ppara, Ppard, Ppargc1a, Ppargc1b, Ppat, Ppcdc, Ppcs, Ppdpf, Ppef2, Ppfia1, Ppfia3, Ppfia4, Ppfibp1, Ppfibp2, Pphln1,
Ppia, Ppib, Ppic, Ppid, Ppie, Ppif, Ppig, Ppih, Ppil1, Ppil2, Ppil3, Ppil4, Ppil6, Ppip5k1, Ppip5k2, Ppl, Ppm1a, Ppm1b, Ppm1d, Ppm1e, Ppm1f, Ppm1g, Ppm1h, Ppm1j, Ppm1k,
Ppm1l, Ppm1m, Ppme1, Ppox, Ppp1ca, Ppp1cb, Ppp1cc, Ppp1r10, Ppp1r11, Ppp1r12a, Ppp1r12b, Ppp1r12c, Ppp1r13b, Ppp1r13l, Ppp1r14a, Ppp1r14b, Ppp1r14bl, Ppp1r15a, Ppp1r15b, Ppp1r16a, Ppp1r16b, Ppp1r18, Ppp1r1b, Ppp1r1c, Ppp1r2,
Ppp1r21, Ppp1r26, Ppp1r27, Ppp1r35, Ppp1r36, Ppp1r37, Ppp1r3b, Ppp1r3c, Ppp1r3d, Ppp1r3e, Ppp1r3f, Ppp1r42, Ppp1r7, Ppp1r8, Ppp1r9a, Ppp1r9b, Ppp2ca, Ppp2cb, Ppp2r1a, Ppp2r1b, Ppp2r2a, Ppp2r2c, Ppp2r2d, Ppp2r3a, Ppp2r3d,
Ppp2r5a, Ppp2r5b, Ppp2r5c, Ppp2r5d, Ppp2r5e, Ppp3ca, Ppp3cb, Ppp3cc, Ppp3r1, Ppp3r2, Ppp4c, Ppp4r1, Ppp4r2, Ppp4r3a, Ppp4r3b, Ppp4r4, Ppp5c, Ppp6c, Ppp6r1, Ppp6r2, Ppp6r3, Pprc1, Ppt1, Ppt2, Pptc7,
Ppwd1, Pqbp1, Pradc1, Praf2, Prag1, Pram1, Pramel12, Prc1, Prcc, Prcd, Prcp, Prdm1, Prdm10, Prdm11, Prdm12, Prdm13, Prdm15, Prdm16, Prdm2, Prdm4, Prdm5, Prdm6, Prdm8, Prdm9, Prdx1,
Prdx2, Prdx3, Prdx4, Prdx5, Prdx6, Preb, Prelid1, Prelid2, Prelid3a, Prelid3b, Prep, Prepl, Prex1, Prf1, Prickle1, Prickle2, Prickle3, Prickle4, Prim1, Prim2, Prima1, Primpol, Prkaa1, Prkab1, Prkab2,
Prkaca, Prkacb, Prkag1, Prkag2, Prkag3, Prkar1a, Prkar1b, Prkar2a, Prkar2b, Prkca, Prkcb, Prkcd, Prkce, Prkch, Prkci, Prkcq, Prkcsh, Prkcz, Prkd1, Prkd2, Prkd3, Prkdc, Prkg1, Prkn, Prkra,
Prkrip1, Prkx, Prlhr, Prlr, Prm1, Prm2, Prm3, Prmt2, Prmt3, Prmt5, Prmt6, Prmt7, Prmt9, Prn, Prnp, Prob1, Proc, Proca1, Procr, Prodh, Prodh2, Prok1, Prok2, Prokr1, Prokr2,
Prom1, Prom2, Prop1, Prorsd1, Pros1, Proser1, Proser2, Proser3, Prox1, Prox2, Proz, Prpf18, Prpf19, Prpf3, Prpf31, Prpf38a, Prpf38b, Prpf39, Prpf4, Prpf40a, Prpf40b, Prpf4b, Prpf6, Prpf8, Prps1,
Prps1l3, Prpsap1, Prpsap2, Prr11, Prr12, Prr13, Prr14, Prr14l, Prr15, Prr18, Prr19, Prr22, Prr23a2, Prr3, Prr30, Prr33, Prr36, Prr5, Prr7, Prrc1, Prrc2a, Prrc2b, Prrc2c, Prrg1, Prrg2,
Prrg4, Prrt1b, Prrt2, Prrt3, Prrt4, Prrx2, Prss12, Prss16, Prss21, Prss23, Prss27, Prss30, Prss32, Prss34, Prss35, Prss36, Prss38, Prss40, Prss41, Prss42, Prss43, Prss44, Prss45, Prss48, Prss50,
Prss51, Prss54, Prss55, Prss56, Prss57, Prtg, Prtn3, Prune1, Prune2, Prx, Prxl2a, Prxl2b, Psap, Psat1, Psd, Psd3, Psd4, Psen1, Psen2, Psenen, Psip1, Pskh1, Psma1, Psma2, Psma3,
Psma4, Psma5, Psma6, Psma7, Psma8, Psmb1, Psmb10, Psmb2, Psmb3, Psmb4, Psmb5, Psmb6, Psmb7, Psmb8, Psmb9, Psmc1, Psmc2, Psmc3, Psmc3ip, Psmc4, Psmc5, Psmc6, Psmd1, Psmd10, Psmd11,
Psmd12, Psmd13, Psmd14, Psmd2, Psmd3, Psmd4, Psmd5, Psmd6, Psmd7, Psmd8, Psmd9, Psme1, Psme2, Psme3, Psme3ip1, Psme4, Psmf1, Psmg1, Psmg2, Psmg3, Psmg4, Pspc1, Psph, Psrc1, Pstk,
Pstpip1, Pstpip2, Ptafr, Ptbp1, Ptbp2, Ptbp3, Ptcd1, Ptcd2, Ptcd3, Ptch1, Ptch2, Ptchd1, Ptchd1as, Ptchd3, Ptdss1, Ptdss2, Pten, Pter, Ptgdr, Ptgdr2, Ptger1, Ptger4, Ptges, Ptges2, Ptges3,
Ptges3l, Ptgfr, Ptgir, Ptgis, Ptgr2, Ptgr3, Ptgs1, Ptgs2, Pth1r, Pth2r, Pthlh, Ptk2, Ptk2b, Ptk7, Ptma, Ptms, Ptov1, Ptp4a1, Ptp4a2, Ptp4a3, Ptpa, Ptpdc1, Ptpn1, Ptpn11, Ptpn12,
Ptpn13, Ptpn14, Ptpn18, Ptpn2, Ptpn21, Ptpn23, Ptpn3, Ptpn4, Ptpn5, Ptpn6, Ptpn7, Ptpn9, Ptpra, Ptprb, Ptprc, Ptprd, Ptpre, Ptprf, Ptprj, Ptprk, Ptprm, Ptprn, Ptprn2, Ptpro, Ptprr,
Ptprs, Ptprt, Ptpru, Ptprz1, Ptrh1, Ptrh2, Ptrhd1, Pts, Pttg1, Pttg1ip, Puf60, Pum2, Pum3, Pura, Purb, Purg, Pus1, Pus10, Pus3, Pus7, Pus7l, Pusl1, Pvalb, Pvr, Pwp1,
Pwp2, Pwwp2a, Pwwp2b, Pwwp3a, Pwwp3b, Pxdc1, Pxk, Pxmp2, Pxmp4, Pxn, Pxylp1, Pycr1, Pycr2, Pygb, Pygl, Pygm, Pygo1, Pygo2, Pym1, Pyroxd1, Pyroxd2, Pyurf, Qars1, Qdpr, Qki,
Qng1, Qpctl, Qrfp, Qrfpr, Qrfprl, Qrich1, Qrsl1, Qser1, Qsox1, Qsox2, Qtgal, Qtman, Qtrt1, Qtrt2, R3hcc1, R3hcc1l, R3hdm1, R3hdm2, R3hdm4, Rab10, Rab11a, Rab11b, Rab11fip1, Rab11fip2, Rab11fip3,
Rab11fip4, Rab11fip5, Rab12, Rab13, Rab14, Rab15, Rab18, Rab1a, Rab1b, Rab20, Rab21, Rab22a, Rab23, Rab24, Rab25, Rab26, Rab27a, Rab27b, Rab28, Rab29, Rab2a, Rab2b, Rab30, Rab31, Rab32,
Rab33b, Rab34, Rab35, Rab36, Rab37, Rab39a, Rab39b, Rab3a, Rab3b, Rab3c, Rab3d, Rab3gap1, Rab3gap2, Rab3il1, Rab3ip, Rab40b, Rab40c, Rab42, Rab43, Rab4a, Rab4b, Rab5a, Rab5b, Rab5c, Rab5if,
Rab6a, Rab6b, Rab7, Rab7b, Rab8a, Rab8b, Rab9, Rabac1, Rabep1, Rabep2, Rabepk, Rabgap1, Rabgap1l, Rabgef1, Rabggta, Rabggtb, Rabif, Rabl2, Rabl3, Rabl6, Rac1, Rac2, Rac3, Racgap1, Rack1,
Rad1, Rad17, Rad18, Rad21, Rad23a, Rad23b, Rad50, Rad51, Rad51ap1, Rad51ap2, Rad51b, Rad51c, Rad51d, Rad52, Rad54b, Rad54l, Rad54l2, Rad9a, Rad9b, Radil, Radx, Rae1, Raet1e, Raf1, Rai1,
Rai14, Rala, Ralb, Ralbp1, Ralgapa1, Ralgapa2, Ralgapb, Ralgds, Ralgps1, Ralgps2, Raly, Ramac, Ramacl, Ramp1, Ramp2, Ramp3, Ran, Ranbp1, Ranbp10, Ranbp17, Ranbp2, Ranbp3, Ranbp3l, Ranbp6, Ranbp9,
Rangap1, Rangrf, Rap1a, Rap1b, Rap1gap, Rap1gap2, Rap1gds1, Rap2a, Rap2c, Rapgef1, Rapgef2, Rapgef3, Rapgef4, Rapgef6, Rapgefl1, Raph1, Rapsn, Rara, Rarb, Rarg, Rarres1, Rars1, Rars2, Rasa1, Rasa2,
Rasa3, Rasa4, Rasal1, Rasal2, Rasal3, Rasd1, Rasd2, Rasef, Rasgef1a, Rasgef1b, Rasgef1c, Rasgrf1, Rasgrf2, Rasgrp1, Rasgrp2, Rasgrp3, Rasgrp4, Rasl10a, Rasl10b, Rasl11a, Rasl11b, Rasl12, Rasl2-9, Rassf1, Rassf2,
Rassf3, Rassf4, Rassf5, Rassf6, Rassf7, Rassf8, Raver1, Raver2, Rb1, Rb1cc1, Rbak, Rbbp4, Rbbp5, Rbbp6, Rbbp7, Rbbp8, Rbbp9, Rbck1, Rbfa, Rbfox2, Rbfox3, Rbis, Rbks, Rbl1, Rbl2,
Rbm10, Rbm11, Rbm12, Rbm12b1, Rbm12b2, Rbm14, Rbm15, Rbm15b, Rbm17, Rbm18, Rbm19, Rbm20, Rbm22, Rbm25, Rbm26, Rbm27, Rbm28, Rbm3, Rbm33, Rbm34, Rbm38, Rbm39, Rbm4, Rbm42, Rbm43,
Rbm44, Rbm45, Rbm46, Rbm47, Rbm48, Rbm4b, Rbm5, Rbm6, Rbm7, Rbm8a, Rbms1, Rbms2, Rbmx, Rbmx2, Rbmxl1, Rbp2, Rbp4, Rbp7, Rbpj, Rbpjl, Rbpms, Rbpms2, Rbsn, Rbx1, Rc3h1,
Rc3h2, Rcan1, Rcan2, Rcan3, Rcbtb1, Rcbtb2, Rcc1, Rcc1l, Rcc2, Rccd1, Rce1, Rchy1, Rcl1, Rcn1, Rcn2, Rcn3, Rcor1, Rcor2, Rcor3, Rcsd1, Rcvrn, Rd3l, Rdh10, Rdh11, Rdh12,
Rdh13, Rdh14, Rdh5, Rdh8, Rdm1, Rdx, Rec114, Rec8, Reck, Recql, Recql4, Recql5, Reep1, Reep2, Reep3, Reep4, Reep5, Reep6, Rela, Relb, Relch, Rell1, Rell2, Reln, Relt,
Rem1, Rem2, Renbp, Repin1, Reps1, Reps2, Rer1, Rere, Rerg, Resf1, Resp18, Rest, Retn, Retnla, Retnlg, Retreg1, Retreg2, Retreg3, Retsat, Rev1, Rev3l, Rex1bd, Rexo1, Rexo2, Rexo4,
Rexo5, Rfc1, Rfc2, Rfc3, Rfc4, Rfc5, Rfesd, Rffl, Rfk, Rflna, Rflnb, Rfng, Rft1, Rftn1, Rfwd3, Rfx1, Rfx2, Rfx3, Rfx5, Rfx6, Rfx7, Rfx8, Rfxank, Rfxap, Rgcc,
Rgl1, Rgl2, Rgl3, Rgma, Rgmb, Rgp1, Rgs1, Rgs10, Rgs11, Rgs12, Rgs14, Rgs16, Rgs17, Rgs18, Rgs19, Rgs2, Rgs20, Rgs22, Rgs3, Rgs4, Rgs6, Rgs7, Rgs7bp, Rgs8, Rgs9,
Rgs9bp, Rgsl1, Rhbdd1, Rhbdd2, Rhbdd3, Rhbdf1, Rhbdf2, Rhbdl1, Rhbdl2, Rhbg, Rhcg, Rhd, Rheb, Rhebl1, Rhno1, Rhoa, Rhob, Rhobtb1, Rhobtb2, Rhobtb3, Rhoc, Rhod, Rhof, Rhog, Rhoh,
Rhoj, Rhoq, Rhot1, Rhot2, Rhou, Rhov, Rhpn1, Rhpn2, Ribc1, Ribc2, Ric1, Ric3, Ric8a, Ric8b, Rictor, Rida, Rif1, Rigi, Rilp, Rilpl1, Rilpl2, Rimbp2, Rimkla, Rimklb, Rims1,
Rims2, Rims3, Rin1, Rin2, Rin3, Ring1, Rinl, Rint1, Riok1, Riok2, Riok3, Riox1, Riox2, Ripk1, Ripk2, Ripk3, Ripk4, Ripor1, Ripor2, Ripor3, Ripply2, Ripply3, Rit1, Rita1, Rlbp1,
Rlf, Rlim, Rln1, Rmc1, Rmdn1, Rmdn3, Rmi1, Rmi2, Rmnd1, Rmnd5a, Rmnd5b, Rmp64, Rnase12, Rnase2a, Rnase4, Rnase6, Rnaseh1, Rnaseh2a, Rnaseh2b, Rnaseh2c, Rnasel, Rnaset2a, Rnaset2b, Rnd1, Rnd2,
Rnd3, Rnf10, Rnf103, Rnf11, Rnf111, Rnf113a1, Rnf113a2, Rnf114, Rnf115, Rnf121, Rnf122, Rnf123, Rnf125, Rnf126, Rnf128, Rnf13, Rnf130, Rnf135, Rnf138, Rnf138rt1, Rnf139, Rnf14, Rnf141, Rnf144a, Rnf144b,
Rnf145, Rnf146, Rnf149, Rnf152, Rnf157, Rnf166, Rnf167, Rnf168, Rnf169, Rnf17, Rnf170, Rnf181, Rnf182, Rnf183, Rnf185, Rnf186, Rnf187, Rnf19a, Rnf19b, Rnf2, Rnf20, Rnf207, Rnf208, Rnf212, Rnf213,
Rnf214, Rnf215, Rnf216, Rnf217, Rnf220, Rnf227, Rnf24, Rnf25, Rnf26, Rnf31, Rnf32, Rnf34, Rnf38, Rnf39, Rnf4, Rnf40, Rnf41, Rnf43, Rnf44, Rnf6, Rnf7, Rnf8, Rnft1, Rnft2, Rngtt,
Rnh1, Rnls, Rnmt, Rnpc3, Rnpep, Rnpepl1, Rnps1, Ro60, Robo2, Robo3, Rock1, Rock2, Rogdi, Rom1, Romo1, Ropn1, Ropn1l, Ror2, Rora, Rorb, Rorc, Ros1, Rp2, Rp9, Rpa1,
Rpa3, Rpain, Rpap1, Rpap2, Rpap3, Rpe, Rpf1, Rpf2, Rpgr, Rpgrip1, Rpgrip1l, Rph3a, Rph3al, Rpia, Rpl10, Rpl10a, Rpl10l, Rpl11, Rpl12, Rpl13, Rpl13a, Rpl14, Rpl15, Rpl18, Rpl19,
Rpl21, Rpl22, Rpl22l1, Rpl23, Rpl23a, Rpl24, Rpl26, Rpl27, Rpl27a, Rpl28, Rpl29, Rpl3, Rpl30, Rpl31, Rpl32, Rpl34, Rpl35, Rpl35a, Rpl36, Rpl36a, Rpl36a-ps1, Rpl37, Rpl37a, Rpl38, Rpl39,
Rpl3l, Rpl4, Rpl41, Rpl5, Rpl6, Rpl7, Rpl7a, Rpl7l1, Rpl8, Rpl9, Rplp0, Rplp1, Rplp2, Rpn1, Rpn2, Rpp14, Rpp21, Rpp25, Rpp25l, Rpp30, Rpp38, Rpp40, Rprd1a, Rprd1b, Rprd2,
Rprm, Rps10, Rps11, Rps12, Rps13, Rps14, Rps15, Rps15a, Rps16, Rps17, Rps18, Rps19, Rps19bp1, Rps2, Rps20, Rps21, Rps23, Rps23rg1, Rps24, Rps25, Rps26, Rps27, Rps27a, Rps27l, Rps28,
Rps29, Rps3, Rps3a1, Rps4x, Rps5, Rps6, Rps6ka1, Rps6ka2, Rps6ka3, Rps6ka4, Rps6ka5, Rps6ka6, Rps6kb1, Rps6kb2, Rps6kc1, Rps6kl1, Rps7, Rps8, Rps9, Rpsa, Rptor, Rpusd1, Rpusd2, Rpusd3, Rpusd4,
Rraga, Rragb, Rragc, Rragd, Rras, Rras2, Rrbp1, Rreb1, Rrh, Rrm1, Rrm2, Rrm2b, Rrn3, Rrp1, Rrp12, Rrp15, Rrp1b, Rrp36, Rrp7a, Rrp8, Rrp9, Rrs1, Rsad1, Rsbn1, Rsbn1l,
Rsf1, Rsl1, Rsl1d1, Rsl24d1, Rsph1, Rsph10b, Rsph3a, Rsph3b, Rsph4a, Rspry1, Rsrc1, Rsrc2, Rsrp1, Rsu1, Rtbdn, Rtca, Rtcb, Rtel1, Rtf1, Rtf2, Rtkn, Rtkn2, Rtl4, Rtl5, Rtl6,
Rtl8b, Rtl8c, Rtn1, Rtn2, Rtn3, Rtn4, Rtn4ip1, Rtn4r, Rtn4rl1, Rtn4rl2, Rtp4, Rtraf, Rttn, Rubcn, Rubcnl, Rufy1, Rufy2, Rufy3, Rufy4, Rundc1, Rundc3a, Runx1t1, Runx2, Runx3, Rusc1,
Rusc2, Rusf1, Ruvbl1, Ruvbl2, Rwdd1, Rwdd2a, Rwdd2b, Rwdd3, Rwdd4a, Rxfp1, Rxfp2, Rxfp3, Rxra, Rxrb, Rxrg, Rxylt1, Rybp, Ryk, Ryr1, Ryr2, S100a1, S100a10, S100a11, S100a13, S100a14,
S100a2, S100a3, S100a4, S100a6, S100a7a, S100a8, S100a9, S100pbp, S1pr1, S1pr2, S1pr3, S1pr5, Saal1, Sack1b, Sack1c, Sack1d, Sack1e, Sack1g, Sack1h, Sacm1l, Sacs, Sae1, Safb, Safb2, Sag,
Sall2, Sall3, Sall4, Samd1, Samd10, Samd11, Samd12, Samd13, Samd14, Samd15, Samd4, Samd5, Samd8, Samhd1, Samm50, Samsn1, Samtor, Sanbr, Sap25, Sap30, Sap30bp, Sap30l, Sapcd2, Sar1a, Sar1b,
Saraf, Sardh, Sarm1, Sarnp, Sars1, Sars2, Sart1, Sart3, Sash1, Sash3, Sass6, Sat1, Sat2, Satb1, Satb2, Sav1, Saxo2, Saxo6, Saysd1, Sbds, Sbf1, Sbf2, Sbk1, Sbk2, Sbno1,
Sbno2, Sbp, Sbspon, Sc5d, Scaf1, Scaf11, Scaf4, Scaf8, Scai, Scamp2, Scamp3, Scamp4, Scamp5, Scand1, Scap, Scara3, Scara5, Scarb1, Scarb2, Scarf2, Sccpdh, Scd1, Scd2, Scd3, Scel,
Scfd1, Scfd2, Scg2, Scg3, Scg5, Scgb1a1, Scgb1c1, Scgb2b24, Scgb3a1, Scgn, Schip1, Scin, Sclt1, Scly, Scmh1, Scml2, Scml4, Scn10a, Scn1a, Scn1b, Scn2a, Scn2b, Scn3a, Scn3b, Scn4b,
Scn5a, Scn8a, Scn9a, Scnm1, Scnn1b, Scnn1g, Sco1, Sco2, Scoc, Scp2, Scpep1, Scrib, Scrn1, Scrn2, Scrn3, Scrt1, Scrt2, Sct, Scube1, Scube2, Scx, Scyl1, Scyl2, Scyl3, Sdad1,
Sdc1, Sdc2, Sdc4, Sdcbp, Sdcbp2, Sdccag8, Sde2, Sdf2, Sdf2l1, Sdf4, Sdha, Sdhaf1, Sdhaf2, Sdhaf3, Sdhaf4, Sdhb, Sdhc, Sdhd, Sdk1, Sdr39u1, Sdr42e1, Sdr9c7, Sds, Sdsl, Sebox,
Sec11a, Sec11c, Sec13, Sec14l1, Sec14l2, Sec14l4, Sec14l5, Sec16a, Sec16b, Sec22a, Sec22b, Sec22c, Sec23a, Sec23b, Sec23ip, Sec24a, Sec24b, Sec24c, Sec24d, Sec31a, Sec31b, Sec61a1, Sec61a2, Sec61b, Sec61g,
Sec62, Sec63, Secisbp2, Secisbp2l, Sectm1b, Seh1l, Sel1l, Sel1l3, Selenbp1, Selenof, Selenoh, Selenoi, Selenok, Selenom, Selenon, Selenoo, Selenop, Selenos, Selenot, Selenow, Sell, Selplg, Sem1, Sema3b, Sema3c,
Sema3d, Sema3f, Sema3g, Sema4a, Sema4b, Sema4c, Sema4d, Sema4g, Sema6a, Sema6b, Sema6c, Sema6d, Senp1, Senp2, Senp3, Senp5, Senp6, Senp7, Senp8, Sephs1, Sephs2, Sepsecs, Septin1, Septin10, Septin11
